# Kidney-L1-Thick Ascending Limb

Organism: Homo sapiens
Source: Enrichr library Azimuth 2023
Set type: marker genes of a cell type
Resource: https://azimuth.hubmapconsortium.org/

Genes (9):
CACNA2D3, CASR, CGNL1, CLCN5, ESRRB, PKP4, PLCB1, SLC12A1, UMOD
